Set: Waist Circumference
Species: Homo sapiens
Database: Enrichr library PhenGenI Association 2021
Set type: genes mapped to variants associated with a trait
Resource: https://www.ncbi.nlm.nih.gov/gap/phegeni

Genes (742):
AAGAB, ABCC5, ACAN, ACOD1, ACOT11, ACSS3, ADAMTS12, ADAMTS17, ADAMTS18, ADAMTS3, ADAMTS6, ADAMTS9-AS2, ADAMTSL3, ADAP2, ADCY9, ADGRG6, AGBL1, AGBL4, AJAP1, ALKAL2, ALPK1, AMBP, ANAPC13, ANKS1A, ANKS1B,
ANO3, ANTXR2, ANXA1, APCDD1L-DT, ARHGEF33, ARL15, ARL2BPP6, ARL6IP1P3, ARMH4, ASAP2, ASB3, ASZ1, ATG4C, ATG4D, BABAM2, BBX, BCAS2P3, BCCIP, BCDIN3D, BDNF-AS, BLTP3A, BMP2, BPGM, BRINP2, BUD13,
C10orf105, C11orf24, C12orf75, C2orf42, C5orf67, CABLES1, CACNA2D3, CACNG2, CADM1, CADM2, CAMK1G, CAMTA1, CASC17, CASC18, CASC20, CASC9, CASP3P1, CAST, CCDC169, CCDC169-SOHLH2, CCDC86, CCDC88C, CCDC91, CCN5, CCND3,
CCNJL, CDC14BL, CDCA7, CDH12, CDH13, CDH23, CDH7, CDK4P1, CDKL1, CDKN2D, CEP120, CEP295, CEP63, CHCHD3P1, CHN2, CHST3, CIBAR1-DT, CIBAR2, CLCA1, CLCA4, CLEC19A, CLIC4P1, CMIP, CNDP2, CNPY2,
CNTN2, CNTN3, COL4A1, COL6A1, COQ4, CPEB4, CPVL, CRBN, CREB3L1, CRISPLD1, CRPPA, CSF3R, CSMD3, CTH, CTNNA3, CTSD, CUBN, CWC27, CXCL12, CYB5AP5, CYB5R2, CYCSP39, CYCSP42, CYCSP55, CYFIP1,
CYP17A1, CYP2AB1P, DACT1, DACT2, DCAF13P1, DHX32, DICER1, DIO2, DIPK1C, DIS3L, DIS3L2, DLG2, DMAC2L, DNAH10, DNAJB4, DNMT3A, DNMT3AP1, DPT, DSTYK, DYNC2I1, ECT2L, EDIL3, EEF1A1P11, EEF1A1P22, EEF1A1P35,
EEF1A1P37, EFEMP1, EIF3LP1, EIF4A1P3, ELF3, ELP3, ENSAP2, EPAS1, ERC1, ERP29P1, ETS1, ETV5, EVA1A, FABP12, FAM13A, FAM169BP, FAM170A, FAM177A1, FANK1, FARP1, FAS-AS1, FAT3, FBLN5, FBXO33, FBXW11,
FER, FGF10-AS1, FGFR4, FHIT, FNDC3B, FOXI2, FOXL1, FOXO3, FOXP2, FRAS1, FTH1P5, FTLP17, FTLP18, FTO, GABRB1, GAD2, GAPDHP21, GAPDHP56, GBE1, GDAP1, GDI2P1, GET3, GFRA2, GLULP5, GNA12,
GNAS, GNG12-AS1, GPR139, GPR26, GPR37L1, GPR61, GPRC5B, GRAMD1B, GRIK4, GSE1, GTF3AP6, GYG2P2, H2AC7, H2BC7, H2BC9, H3-4, H3C4, H3C8, HACE1, HAS3, HDAC9, HERPUD2, HHIP, HLX, HMCN2,
HMGA1, HMGA2, HMGB3P13, HMGB3P23, HMGN1P9, HNF1A-AS1, HNRNPA1L3, HNRNPA1P56, HNRNPA1P67, HNRNPA3P5, HNRNPCP9, HNRNPRP2, HOXA11, HOXA11-AS, HOXC4, HOXC5, HS3ST4, IFNL3P1, IGF1R, IGSF11, IHH, IL1RAP, IL33R, IL36R, IL6,
ILRUN, IMPA1P1, INMT-MINDY4, INTS4, INTS6P1, INTU, IPCEF1, IPO9-AS1, IQCJ-SCHIP1, IRS2, ISCA1P6, ISCA2P1, ITGB6, ITGB8, JAZF1, JPH3, KALRN, KANK4, KAT8, KCND2, KCND3, KCNE4, KCNJ9, KCNK17, KCNK5,
KCTD14, KCTD19, KIAA1614, KIF13A, KIF26A, KIRREL3-AS3, KLF12, KLF3P2, KLF6, KLHL36, KRI1, KRT18P33, KRT18P54, KRT8P16, KRT8P21, KSR2, L2HGDH, LCORL, LDB2, LDLRAD4, LEF1-AS1, LETM1P1, LHFPL6, LHX2, LIN28B,
LIN28B-AS1, LINC00111, LINC00305, LINC00466, LINC00558, LINC00571, LINC00603, LINC00635, LINC00689, LINC00692, LINC00841, LINC00880, LINC00898, LINC00907, LINC01122, LINC01134, LINC01152, LINC01164, LINC01192, LINC01239, LINC01243, LINC01254, LINC01260, LINC01512, LINC01599,
LINC02817, LINC02873, LINC02875, LINC02877, LINC02906, LINGO2, LIPC, LMO7, LOC100507002, LOC101927178, LOC101927592, LOC101927619, LOC101927934, LOC101928551, LOC101928885, LOC101928894, LOC101929161, LOC101929309, LOC101929615, LOC102723481, LOC102724168, LOC102724484, LOC102724934, LOC102725019, LOC401478,
LOXL1, LPAR1, LRATD2, LRBA, LRFN2, LRFN5, LRRC69, LSP1P1, LSP1P3, LTBP1, LY86-AS1, MAP1LC3B2, MAP2K5, MAPKAPK5P1, MAPRE1P1, MB21D2, MC4R, MED27, MEI4, MEIS1-AS2, MEIS2, MESTP4, METTL8, MFAP2, MIAT,
MICAL2, MIR100HG, MIR148A, MIR193A, MIR205, MIR30B, MIR3201, MIR383, MIR3936HG, MIR4294, MIR4300, MIR4311, MIR4431, MIR4679-2, MIR4706, MIR4720, MIR4778, MIR5192, MIR548AD, MIR548F1, MIR5681A, MIR5702, MIR585, MIR6124, MIR615,
MIR618, MIRLET7I, MMP13, MN1, MORN2, MOXD1, MRPL36P1, MRPL50P1, MRPL51P1, MRPS30, MRPS33P4, MS4A10, MSC, MTHFD2P4, MTND3P7, MTRNR2L5, MYO18B, MYO1F, NALF1, NAMPT, NAV1, NCAM1, NEB, NIFKP2, NKAIN2,
NKX2-6, NMBR, NMNAT2, NMTRL-TAA2-1, NPAS3, NPR3, NPS, NR3C1, NR3C1P1, NRG1, NRIP1, NRXN3, NSD1, NT5DC2, NTRK2, NUDT12, NUDT7, NUP50, NUP85, NXPE2, NYAP2, OPRM1, OR2AQ1P, OR2B11, OR2BH1P,
OR2W5, OR51I2, OR52D1, OR6N2, OR7E94P, OR7G1, OR7K1P, OVCH2, P2RY2, PABPC3, PACRG, PAN2, PAX7, PAXIP1, PAXIP1-AS2, PCAT1, PCAT4, PCDH18, PCDH7, PCP4, PCSK1, PCSK5, PDLIM3, PEPD, PFKP,
PHB2P1, PHF21A, PITRM1-AS1, PLCL1, PLEKHG5, PMP2, POC5, PPM1H, PPP1R10P1, PPP2R3A, PPP2R3C, PRDX4P1, PRKG2, PRR16, PSAT1P4, PSMA6P3, PSMC1P12, PTCH1, PTGER4, PTGR3, PTMA, PTMAP8, PTPRG, PURPL, QPCTL,
QSOX2, RAB9BP1, RAPGEF1, RASGEF1B, RBBP5, RBM26, RBM47, RBM48P1, RBMS3-AS3, RBPJ, REXO1L6P, RGS6, RIMKLBP2, RN7SKP10, RNA5SP204, RNA5SP234, RNA5SP279, RNA5SP450, RNA5SP489, RNA5SP56, RNA5SP94, RNF5P1, RNU1-15P, RNU7-20P, RNU7-38P,
RNU7-82P, RNY5, ROPN1, RORB, RPEP2, RPL10P11, RPL11P1, RPL12P33, RPL15P15, RPL15P16, RPL15P2, RPL15P22, RPL21P36, RPL21P42, RPL21P59, RPL21P7, RPL21P96, RPL22P7, RPL23AP15, RPL23P9, RPL26P20, RPL28P4, RPL29P18, RPL31P12, RPL31P4,
RPL34P27, RPL35AP28, RPL36AP26, RPL36AP31, RPL39P30, RPL5P22, RPL5P7, RPL6P28, RPL7AP28, RPL7P20, RPS10P13, RPS10P9, RPS15AP19, RPS15AP20, RPS17P5, RPS23P2, RPS24P7, RPS26P34, RPS26P39, RPS26P51, RPS29P10, RPS3AP23, RPS3AP49, RPS6P20, RPS6P21,
RPS6P4, RPS8P8, RPSAP23, RPSAP34, RSPO3, RYBP, RYR2, S1PR5, SAMD4A, SARDH, SATB2, SBK1, SCHIP1, SCRT2, SCUBE3, SEC14L2, SEC16B, SEMA6D, SENP6, SERBP1, SERF1AP1, SERP1, SEZ6L2, SF3B4, SH2B1,
SH3BP5, SHQ1, SLC10A5P1, SLC14A2, SLC14A2-AS1, SLC1A4, SLC22A2, SLC22A3, SLC22A4, SLC24A2, SLC25A15P3, SLC25A21, SLC25A5P2, SLC26A7, SLC35F4, SLC35F5, SLC39A12, SLC39A13, SLC39A8, SLC7A2, SLC9A9, SLF2, SMAD3, SMARCA2, SMIM20,
SMIM23, SMOC2, SMYD3, SNRPA1P1, SNRPC, SNX25, SORBS2, SORCS2, SORL1, SOS2, SP110, SP140, SP4, SPART, SPART-AS1, SPDEF, SPDL1, SPIDR, SPRING1, SQOR, SRP54-AS1, SRPK2, SRXN1, SSU72L6, STARP1,
STC1, STIM2, STK33P1, STON1, STON1-GTF2A1L, SUFU, SULT2B1, SUMF1, SUMO2P2, SUMO3, SV2A, SYCN, TACC1, TANC1, TBC1D22A-AS1, TBX15, TBX20, TBX4, TBX5, TCERG1L, TCF7L2, TCP11, TDRG1, TDRP, TENM4,
TERF1P3, TEX44, TGFB2, TGIF1, THAP12P9, TIMP2, TKT, TLE1, TLE4, TLK1, TMC5, TMEM114, TMEM17, TMEM18, TMEM229A, TMEM81, TMEM97P2, TMPRSS2, TOB1, TOMM22P4, TOMM22P6, TOMM40, TPH2, TRAF3IP2-AS1, TRAPPC2P2,
TRHDE-AS1, TRIM66, TRIP11, TRK-TTT15-1, TRSUP-CTA3-1, TRT-CGT4-1, TRUB2, TSC22D2, TSEN15, TSPAN11, TUBAP1, TUBB3P2, TULP1, TUSC3, UBA52P1, UBASH3B, UBE2G2, UBE2J2, UBE2WP1, UBQLN3, UFM1, UNC5CL, UNGP1, UQCC5, VCPKMT,
VEGFA, VEZF1P1, VN2R20P, WDR72, WLS, ZBTB38, ZC3H11B, ZC3H4, ZEB2P1, ZFAT, ZFAT-AS1, ZFHX3, ZNF407, ZNF423, ZNF646P1, ZNRF3, ZWINT
